Organism: Drosophila melanogaster
Source: Alliance of Genome Resources curated wild-type expression

Genes expressed here (3):
- lncRNA:sphinx (long non-coding RNA:sphinx): (adult stage, in situ reporter) PMID:21541324
- Or92a (Odorant receptor 92a): (adult stage, in situ reporter) PMID:17220884; (adult stage, in situ reporter) PMID:23719164; 2 more
- sNPF (short neuropeptide F precursor): (adult stage, in situ reporter) PMID:20575072

Structure: antennal lobe glomerulus VA2
Ventral anterior glomerulus of the adult antennal lobe. It lies medial to glomerulus VA3 and ventrolateral to glomerulus VM2. It is larger in males than females (Grabe et al, 2016).
Identifier: FBbt:00003942
Synonyms: antennal glomerulus VA2
Parent terms: is a adult olfactory antennal lobe glomerulus
